Signature: StemCell_Port09_10genes_Seminoma/NormalTissue
Species: Homo sapiens
Database: GeneSigDB
Description: Table 1a Selection of most promising genes for differentiation between seminoma and normal tissue. Four mathematical algorithms were used and only the first 10 candidates ordered in descending sequence of the score and accompanied rank are presented
Tissue: Stem Cell
Study organism: Human
Platform: Custom cDNA Array
Source paper: PMID 19945308, Table1a1

Genes (9):
ATP2B4, CLEC3B, EDNRB, FMO5, PLPP7, PWWP3B, SCRN2, SULF1, TGFB1I1
